# TG(18:0/20:4(8Z,11Z,14Z,17Z)/20:1(11Z))

Organism: Homo sapiens
Source: Harmonizome dataset HMDB Metabolites of Enzymes
Set type: metabolite
Association: protein-metabolite associations by manual literature curation
Measurement: association by literature curation

Genes (34):
- APOA1 (apolipoprotein A1)
- APOA4 (apolipoprotein A4)
- APOA5 (apolipoprotein A5)
- APOB (apolipoprotein B)
- APOC3 (apolipoprotein C3)
- APOE (apolipoprotein E)
- CD36 (CD36 molecule (CD36 blood group))
- CEL (carboxyl ester lipase)
- CES1 (carboxylesterase 1)
- CETP (cholesteryl ester transfer protein)
- CPT1A (carnitine palmitoyltransferase 1A)
- CPT1B (carnitine palmitoyltransferase 1B)
- CPT2 (carnitine palmitoyltransferase 2)
- DGAT1 (diacylglycerol O-acyltransferase 1)
- DGAT2 (diacylglycerol O-acyltransferase 2)
- LIPA (lipase A, lysosomal acid type)
- LIPC (lipase C, hepatic type)
- LIPE (lipase E, hormone sensitive type)
- LIPF (lipase F, gastric type)
- LIPG (lipase G, endothelial type)
- LPL (lipoprotein lipase)
- MGLL (monoglyceride lipase)
- MOGAT1 (monoacylglycerol O-acyltransferase 1)
- MOGAT2 (monoacylglycerol O-acyltransferase 2)
- MOGAT3 (monoacylglycerol O-acyltransferase 3)
- MTTP (microsomal triglyceride transfer protein)
- P4HB (prolyl 4-hydroxylase subunit beta)
- PLB1 (phospholipase B1)
- PNLIP (pancreatic lipase)
- PNLIPRP1 (pancreatic lipase related protein 1)
- PNLIPRP2 (pancreatic lipase related protein 2 (gene/pseudogene))
- PNPLA3 (patatin like domain 3, 1-acylglycerol-3-phosphate O-acyltransferase)
- PNPLA4 (patatin like domain 4, phospholipase and triacylglycerol lipase)
- SLC27A1 (solute carrier family 27 member 1)

Link: http://www.hmdb.ca/metabolites/HMDB45351
